3-demethoxyubiquinol 3-hydroxylase activity
Drosophila melanogaster, Gene Ontology annotations

Catalysis of the reaction: a 6-methoxy-3-methyl-2-all-trans-polyprenyl-1,4-benzoquinol + donor-H2 + O2 = acceptor + a 3-demethylubiquinol + H2O.

Identifier: GO:0008682
Parent terms: is a monooxygenase activity; is a oxidoreductase activity, acting on paired donors, with incorporation or reduction of molecular oxygen
Aspect: molecular function
Evidence codes: IEA electronic annotation

Genes annotated directly (1):
- Coq7 (Coenzyme Q7): enables, IEA
